Organism: Pseudomonas aeruginosa PAO1
Source: Gene Ontology annotations
Aspect: cellular component
Evidence codes: IBA biological aspect of ancestor

Genes annotated directly (3):
- kdpA (potassium-transporting ATPase subunit A): part of, IBA
- kdpB (potassium-transporting ATPase subunit B): part of, IBA
- kdpC (potassium-transporting ATPase subunit C): part of, IBA

GO term: potassium ion-transporting ATPase complex
Protein complex that carries out the reaction: ATP + H2O + K+(out) = ADP + phosphate + K+(in). It is a high affinity potassium uptake system. The E. coli complex consists of 4 proteins: KdpA is the potassium ion translocase, KdpB is the ATPase, and KdpC and KdpF seem to be involved in assembly and stabilization of the complex.
Identifier: GO:0031004
Synonyms: Kdp system complex
Parent terms: is a cation-transporting ATPase complex
